Organism: Drosophila melanogaster
Source: Alliance of Genome Resources curated wild-type expression

Genes expressed here (1):
- Obp57e (Odorant-binding protein 57e): (adult stage, in situ reporter) PMID:20637846

Structure: mesothoracic leg tarsal taste bristle 4s
Short taste bristle of tarsal segment 4 of the mesothoracic leg. It is located distally on the ventral tarsal segment 4. One is found on the medial side of the leg and one on the lateral side. It responds to some sugars, and some bitter compounds.
Identifier: FBbt:00048194
Parent terms: is a mesothoracic leg tarsal taste bristle; part of tarsal segment 4
